Disease: Pierson syndrome
Species: Homo sapiens
Database: GenCC gene-disease validity submissions
Identifier: MONDO:0012184

Genes (1):
- LAMB2 (laminin subunit beta 2): supportive (autosomal recessive, Orphanet) PMID:24944146; definitive (autosomal recessive, G2P) PMID:30120985 PMID:30778388; strong (autosomal recessive, PanelApp Australia) PMID:14136829 PMID:15372515
